GO term: dolichyl pyrophosphate Glc1Man9GlcNAc2 alpha-1,3-glucosyltransferase activity
Species: Candida albicans SC5314
Database: Gene Ontology annotations
Description: Catalysis of the addition of the second glucose residue to the lipid-linked oligosaccharide precursor for N-linked glycosylation; the transfer of glucose from dolichyl phosphate glucose (Dol-P-Glc) on to the lipid-linked oligosaccharide Glc(1)Man(9)GlcNAc(2)-PP-Dol.
Identifier: GO:0042283
Synonyms: dolichyl-P-Glc:Glc1Man9GlcNAc2-PP-dolichyl glucosyltransferase activity
Parent terms: is a dolichyl-phosphate-glucose-glycolipid alpha-glucosyltransferase activity
Aspect: molecular function
Evidence codes: IBA biological aspect of ancestor

Genes annotated directly (1):
- ALG8 (dolichyl-P-Glc:Glc1Man(9)GlcNAc(2)-PP-dolichol alpha-1,3-glucosyltransferase): enables, IBA
